# nutrient utilization: decreased (tetradecanoic acid)

Organism: Saccharomyces cerevisiae S288C
Source: Saccharomyces Genome Database phenotype annotations

Genes whose perturbation gives this phenotype (1):
- FAA1 (long-chain fatty acid-CoA ligase FAA1): null, classical genetics, elevated temperature (36°C), 2-5-fold decrease in incorporation of myristate into phospholipid species PMID:1572893

Parent terms: is a nutrient utilization: decreased
